mushroom body development (GO:0016319)
Drosophila melanogaster, FlyEnrichr library GO Biological Process GeneRIF Predicted zscore

Set type: genes predicted for the term from their co-expression with genes already linked to it

Genes (34):
pds5, Ge-1, Deaf1, Map205, sqd, step, mld, rod, kuz, Akt, aop, Nup154, msps, babo, Pak3, Dcr-1, vimar, Hipk, mei-41, ena, emb, robo1, Sym, Spc105R, cmet,
wge, SMC1, fs(1)h, hep, cnk, Nup214, Vang, Myc, E2f1
